Organism: Homo sapiens
Source: Harmonizome dataset HMDB Metabolites of Enzymes
Set type: metabolite
Association: protein-metabolite associations by manual literature curation
Measurement: association by literature curation

Genes (77):
- ATP11B (ATPase phospholipid transporting 11B (putative))
- PLA2G12B (phospholipase A2 group XIIB)
- PLD1 (phospholipase D1)
- PLA2G12A (phospholipase A2 group XIIA)
- PLA2G1B (phospholipase A2 group IB)
- APOA5 (apolipoprotein A5)
- PCYT1A (phosphate cytidylyltransferase 1A, choline)
- PLA2G2D (phospholipase A2 group IID)
- PLA2G2E (phospholipase A2 group IIE)
- PCYT1B (phosphate cytidylyltransferase 1B, choline)
- PLD2 (phospholipase D2)
- PLA2G6 (phospholipase A2 group VI)
- LPCAT3 (lysophosphatidylcholine acyltransferase 3)
- PEBP1 (phosphatidylethanolamine binding protein 1)
- PLA2G2F (phospholipase A2 group IIF)
- SGMS2 (sphingomyelin synthase 2)
- ATP10A (ATPase phospholipid transporting 10A (putative))
- PITPNM3 (PITPNM family member 3)
- PITPNB (phosphatidylinositol transfer protein beta)
- PLSCR4 (phospholipid scramblase 4)
- PLA2G15 (phospholipase A2 group XV)
- PNPLA6 (patatin like domain 6, lysophospholipase)
- PITPNM1 (phosphatidylinositol transfer protein membrane associated 1)
- PLSCR1 (phospholipid scramblase 1)
- PLSCR2 (phospholipid scramblase 2)
- PLTP (phospholipid transfer protein)
- CLC (Charcot-Leyden crystal galectin)
- PITPNA (phosphatidylinositol transfer protein alpha)
- ATP8A2 (ATPase phospholipid transporting 8A2)
- PITPNM2 (phosphatidylinositol transfer protein membrane associated 2)
- ATP10D (ATPase phospholipid transporting 10D (putative))
- ABCB4 (ATP binding cassette subfamily B member 4)
- PLCD3 (phospholipase C delta 3)
- ARFGAP1 (ARF GTPase activating protein 1)
- PLA2G2C (phospholipase A2 group IIC)
- ATP10B (ATPase phospholipid transporting 10B (putative))
- ATP8B4 (ATPase phospholipid transporting 8B4 (putative))
- ATP9A (ATPase phospholipid transporting 9A)
- PEBP4 (phosphatidylethanolamine binding protein 4)
- PLA2G10 (phospholipase A2 group X)
- SGMS1 (sphingomyelin synthase 1)
- ATP8B3 (ATPase phospholipid transporting 8B3)
- PLA2G4F (phospholipase A2 group IVF)
- ATP8B2 (ATPase phospholipid transporting 8B2)
- PLA2G4D (phospholipase A2 group IVD)
- PLA2G4B (phospholipase A2 group IVB)
- CHPT1 (choline phosphotransferase 1)
- MOGAT2 (monoacylglycerol O-acyltransferase 2)
- BDH1 (3-hydroxybutyrate dehydrogenase 1)
- PLD4 (phospholipase D family member 4)
- LRAT (lecithin retinol acyltransferase)
- ATP8B1 (ATPase phospholipid transporting 8B1)
- LYPLA2 (lysophospholipase 2)
- PLB1 (phospholipase B1)
- PLA2G5 (phospholipase A2 group V)
- PLSCR5 (phospholipid scramblase family member 5)
- PLD6 (phospholipase D family member 6)
- PLA2G4C (phospholipase A2 group IVC)
- CHKA (choline kinase alpha)
- PLA2G4A (phospholipase A2 group IVA)
- PEMT (phosphatidylethanolamine N-methyltransferase)
- PLA2G4E (phospholipase A2 group IVE)
- LYPLA1 (lysophospholipase 1)
- SCGB1A1 (secretoglobin family 1A member 1)
- PCTP (phosphatidylcholine transfer protein)
- PLSCR3 (phospholipid scramblase 3)
- PLA2G2A (phospholipase A2 group IIA)
- PTDSS1 (phosphatidylserine synthase 1)
- LPCAT1 (lysophosphatidylcholine acyltransferase 1)
- PLA2G3 (phospholipase A2 group III)
- LPCAT2 (lysophosphatidylcholine acyltransferase 2)
- ATP11C (ATPase phospholipid transporting 11C (ATP11C blood group))
- ATP8A1 (ATPase phospholipid transporting 8A1)
- PLD3 (phospholipase D family member 3)
- ATP11A (ATPase phospholipid transporting 11A)
- LCAT (lecithin-cholesterol acyltransferase)
- CEPT1 (choline/ethanolamine phosphotransferase 1)

Set: PC(20:3(5Z,8Z,11Z)/22:6(4Z,7Z,10Z,13Z,16Z,19Z))
Link: http://www.hmdb.ca/metabolites/HMDB08387
